Organism: Homo sapiens
Source: Gene Ontology annotations
Aspect: biological process
Evidence codes: IEA electronic annotation

Genes annotated directly: involved in, IEA (4):
BGLAP, TNF, SPP1, ALPL

Further genes annotated to more specific terms (8):
- PDE2A (phosphodiesterase 2A)
- FER (FER tyrosine kinase)
- DCSTAMP (dendrocyte expressed seven transmembrane protein)
- MST1R (macrophage stimulating 1 receptor)
- CSF1 (colony stimulating factor 1)
- IL34 (interleukin 34)
- CSF1R (colony stimulating factor 1 receptor)
- PDE1B (phosphodiesterase 1B)

GO term: response to macrophage colony-stimulating factor
Any process that results in a change in state or activity of a cell or an organism (in terms of movement, secretion, enzyme production, gene expression, etc.) as a result of a macrophage colony-stimulating factor stimulus.
Identifier: GO:0036005
Synonyms: response to M-CSF; response to macrophage colony-stimulating factor stimulus
Parent terms: is a response to cytokine
Child terms with annotated genes: cellular response to macrophage colony-stimulating factor stimulus (8)
